Organism: Homo sapiens
Source: Harmonizome dataset GO Biological Process Annotations 2025
Set type: biological process
Association: gene-biological process associations from curated gene annotations
Measurement: association by literature curation

Genes (10):
IL1B, RAB11FIP3, RAB11FIP5, NPVF, IL11, CCM2, RAB11FIP1, FGF23, GJA1, LIF

Set: negative regulation of hormone secretion
Any process that stops, prevents, or reduces the frequency, rate or extent of the regulated release of a hormone from a cell. (Gene Ontology, GO_0046888)
Link: http://amigo.geneontology.org/amigo/term/GO:0046888
